cumulus
Homo sapiens, Harmonizome dataset GeneRIF Biological Term Annotations

Set type: biological term
Association: gene-biological term associations from literature-supported statements describing functions of genes
Measurement: association by literature curation

Genes (23):
ADAMTS1, ADIPOR1, ADIPOR2, ADM2, BMP15, CATSPER1, CD52, CKB, CTNNBIP1, FZD9, GDF9, HYAL3, ITIH1, LHCGR, NLRP5, PLAU, PRDX2, PRKCE, PTX3, SERPINE2, STS, TEX101, WNT2
